Kinase: RPS6KC1 (ribosomal protein S6 kinase C1)
Species: Homo sapiens
Database: KEA3, STRING.bind library
Content: physical partners from STRING

Interacting proteins (5):
COPB2, A1BG-AS1, PRDX3, SGK3, SGK1
